Organism: Rattus norvegicus
Source: Alliance of Genome Resources disease annotations
Evidence codes: IEA electronic annotation; IEP expression pattern

Associated genes (5):
- Ctnna3 (catenin alpha 3): implicated via orthology, IEA based on CTNNA3 (Hsa)
- Gli2 (GLI family zinc finger 2): marker, IEP PMID:12947339
- Hnf1b (HNF1 homeobox B): implicated via orthology, IEA based on HNF1B (Hsa)
- Nog (noggin): implicated via orthology, IEA based on Nog (Mmu)
- Shh (sonic hedgehog signaling molecule): marker, IEP PMID:25003913

Disease: esophageal atresia/tracheoesophageal fistula
A gastrointestinal system disease that is characterized by abnormal development of the esophagus and trachea where the upper esophagus does not connect (atresia) to the lower esophagus and stomach and may also include tracheoesophageal fistula where the esophagus and the trachea are abnormally connected which allows fluids from the esophagus to get into the airways and interfere with breathing.
Identifier: DOID:0080171
Synonyms: Ea-Tef; esophageal atresia and/or tracheoesophageal fistula; esophageal atresia with or without tracheoesophageal fistula; tracheoesophageal fistula with or without esohageal atresia
Parent terms: is a esophageal atresia; is a Tracheoesophageal Fistula
